Relations of Homo sapiens TTC6 in curated interaction databases, through Pathway Commons

TTC6 interacts with HERC1 (BioGRID) [PMID 33961781]; NUDCD2 (BioGRID) [PMID 32665550]; RECQL4 (BioGRID) [PMID 29229926]; ZYX (BioGRID) [PMID 33961781].